Organism: Candidozyma auris
Source: Gene Ontology annotations
Aspect: cellular component
Evidence codes: IEA electronic annotation

Genes annotated directly (1):
- B9J08_000695: part of, IEA

GO term: alpha,alpha-trehalose-phosphate synthase complex (UDP-forming)
A protein complex that possesses alpha,alpha-trehalose-phosphate synthase (UDP-forming) and trehalose-phosphatase activities, and thus catalyzes two reactions in trehalose biosynthesis. In the complex identified in Saccharomyces, Tps1p has alpha,alpha-trehalose-phosphate synthase (UDP-forming) activity, Tps2p has trehalose 6-phosphate phosphatase activity; Tps3p is a regulatory subunit, and an additional subunit, Tsl1p, may be present.
Identifier: GO:0005946
Synonyms: trehalose-6-phosphate synthase complex; trehalose-6-phosphate synthase/phosphatase; UDP-glucose-glucosephosphate glucosyltransferase complex
Parent terms: is a transferase complex; part of cytoplasm
